Organism: Mus musculus
Source: Enrichr library Tabula Muris
Set type: marker genes of a cell type
Resource: https://tabula-muris.ds.czbiohub.org/

Genes (83):
- Il2rb (interleukin 2 receptor, beta chain)
- Hcst (hematopoietic cell signal transducer)
- Tox (thymocyte selection-associated high mobility group box)
- Nsg2 (neuron specific gene family member 2)
- Il18r1 (interleukin 18 receptor 1)
- Cd226 (CD226 antigen)
- Dapl1 (death associated protein-like 1)
- Lfng (LFNG O-fucosylpeptide 3-beta-N-acetylglucosaminyltransferase)
- Il7r (interleukin 7 receptor)
- Ccl5 (C-C motif chemokine ligand 5)
- Sla2 (Src-like-adaptor 2)
- Lgals1 (lectin, galactose binding, soluble 1)
- Emb (embigin)
- Trat1 (T cell receptor associated transmembrane adaptor 1)
- Selplg (selectin, platelet (p-selectin) ligand)
- Sidt1 (SID1 transmembrane family, member 1)
- Itgb2 (integrin beta 2)
- Sema4a (sema domain, immunoglobulin domain (Ig), transmembrane domain (TM) and short cytoplasmic domain, (semaphorin) 4A)
- Fxyd5 (FXYD domain-containing ion transport regulator 5)
- Tcf7 (transcription factor 7, T cell specific)
- Cd28 (CD28 antigen)
- Gtf2i (general transcription factor II I)
- Ccnd2 (cyclin D2)
- Ubash3a (ubiquitin associated and SH3 domain containing, A)
- Pitpnc1 (phosphatidylinositol transfer protein, cytoplasmic 1)
- Cd3g (CD3 antigen, gamma polypeptide)
- Itk (IL2 inducible T cell kinase)
- Nkg7 (natural killer cell group 7 sequence)
- Plcxd2 (phosphatidylinositol-specific phospholipase C, X domain containing 2)
- Lck (lck proto-oncogene, Src family tyrosine kinase)
- Klrk1 (killer cell lectin-like receptor subfamily K, member 1)
- Tmsb10 (thymosin beta 10)
- Dok2 (docking protein 2)
- Bcl11b (B cell leukemia/lymphoma 11B)
- Lime1 (Lck interacting transmembrane adaptor 1)
- Prkch (protein kinase C, eta)
- Dgka (diacylglycerol kinase, alpha)
- Cd8a (CD8 subunit alpha)
- Cd247 (CD247 antigen)
- Cd5 (CD5 antigen)
- Thy1 (thymus cell antigen 1, theta)
- Dnajc15 (DnaJ heat shock protein family (Hsp40) member C15)
- Prf1 (perforin 1 (pore forming protein))
- Gata3 (GATA binding protein 3)
- Fyn (Fyn proto-oncogene, Src family tyrosine kinase)
- Itgb7 (integrin beta 7)
- Leprotl1 (leptin receptor overlapping transcript-like 1)
- Atp1b3 (ATPase, Na+/K+ transporting, beta 3 polypeptide)
- Skap1 (src family associated phosphoprotein 1)
- Cd27 (CD27 antigen)
- Cd7 (CD7 antigen)
- Utrn (utrophin)
- Spn (sialophorin)
- Txk (TXK tyrosine kinase)
- Actn1 (actinin, alpha 1)
- Zap70 (zeta-chain (TCR) associated protein kinase)
- Lef1 (lymphoid enhancer binding factor 1)
- Cd4 (CD4 antigen)
- Als2cl (ALS2 C-terminal like)
- Znrf3 (zinc and ring finger 3)
- Zdhhc24 (zinc finger, DHHC domain containing 24)
- Kbtbd11 (kelch repeat and BTB (POZ) domain containing 11)
- Tecpr1 (tectonin beta-propeller repeat containing 1)
- Themis (thymocyte selection associated)
- Ctsd (cathepsin D)
- Lat (linker for activation of T cells)
- Lcp2 (lymphocyte cytosolic protein 2)
- Klk8 (kallikrein related-peptidase 8)
- Cst7 (cystatin F (leukocystatin))
- Klrd1 (killer cell lectin-like receptor, subfamily D, member 1)
- Sh2d1a (SH2 domain containing 1A)
- Cd6 (CD6 antigen)
- Cd96 (CD96 antigen)
- Rinl (Ras and Rab interactor-like)
- Ppm1h (protein phosphatase 1H (PP2C domain containing))
- Arl4c (ADP-ribosylation factor-like 4C)
- Kcnn4 (potassium intermediate/small conductance calcium-activated channel, subfamily N, member 4)
- Id2 (inhibitor of DNA binding 2)
- Cd3d (CD3 antigen, delta polypeptide)
- Ctsw (cathepsin W)
- Camk4 (calcium/calmodulin-dependent protein kinase IV)
- Cd3e (CD3 antigen, epsilon polypeptide)
- Prkcq (protein kinase C, theta)

Gene set: T Cell Spleen CL:0000084
